Organism: Caenorhabditis elegans
Source: WormEnrichr library Coexpression Predicted GO Biological Process 2018
Set type: genes predicted for the term from their co-expression with genes already linked to it

Genes (200):
abts-3, acr-12, acr-14, acr-15, acr-2, acy-1, acy-2, aex-3, aex-6, amt-3, aptf-1, ast-1, avr-14, B0198.3, bbs-8, bug-1, cab-1, cal-4, calf-1, cat-1, ccb-1, cdka-1, cdkl-1, ceh-24, ceh-31,
cha-1, che-12, che-2, cho-1, cka-2, ckk-1, ckr-2, clip-1, cmk-1, cpna-4, cpna-5, cwp-5, daf-37, daf-5, dgk-1, dop-1, dop-2, dop-3, dop-5, dyf-1, dyn-1, eat-4, egl-2, egl-21, egl-36,
egl-47, exc-7, F10E7.9, F21D12.3, F26E4.3, F54C9.7, flp-1, flp-12, flp-9, frm-3, gar-1, gar-2, gbb-1, gbb-2, gcy-18, gcy-32, gcy-8, glc-3, glr-1, glr-3, glr-5, gnrr-4, gpa-14, gpa-7, gpcp-1,
ida-1, ift-139, inpp-1, irk-1, jnk-1, kin-1, kvs-1, lad-2, lgc-30, lgc-38, lgc-39, lgc-4, lgc-41, lgc-46, lgc-56, lgc-57, lgc-58, lim-4, lite-1, lron-14, M03C11.1, madd-4, mapk-15, marc-5, mec-1,
mec-17, mec-18, mec-2, mec-3, mec-4, mec-7, mec-9, mgl-3, mod-1, mps-1, nca-2, ncx-4, nlp-14, nmr-1, npr-1, npr-16, npr-18, npr-27, npr-3, odr-2, olrn-1, osm-12, osm-5, pag-3, pde-1,
pde-4, pdfr-1, plc-1, plx-2, ptl-1, ptp-3, qui-1, rab-3, rab-37, rbf-1, rga-6, rgs-3, ric-19, rimb-1, sad-1, sbt-1, scd-2, ser-2, ser-7, slo-1, slo-2, snet-1, sng-1, snn-1, snt-1,
snt-3, snt-4, snt-7, sol-1, sta-1, sulp-1, syd-1, syg-1, tag-180, tbc-16, tbc-18, tbc-8, tig-2, tom-1, tpa-1, trk-1, trp-2, twk-17, twk-29, twk-35, twk-43, tyra-2, tyra-3, ubc-17, ubc-21,
unc-10, unc-103, unc-104, unc-13, unc-14, unc-17, unc-18, unc-2, unc-25, unc-30, unc-36, unc-4, unc-41, unc-43, unc-47, unc-58, unc-7, unc-73, unc-77, unc-79, unc-8, unc-80, unc-86, unc-9, zag-1

Gene list: regulation of forward locomotion (GO:0043059)
